Organism: Homo sapiens
Source: miEAA, miRPathDB GO Biological process mature

microRNAs (11):
hsa-miR-1-3p hsa-miR-132-3p hsa-miR-19a-3p hsa-miR-19b-3p hsa-miR-206 hsa-miR-22-3p hsa-miR-27a-5p hsa-miR-34a-5p hsa-miR-4799-5p hsa-miR-574-3p hsa-miR-9-3p

microRNA set: negative regulation of cardiocyte differentiation
